Organism: Homo sapiens
Source: Orphanet rare diseases and associated genes

Associated genes (4):
- ERG (ETS transcription factor ERG): part of a fusion gene, PMID:11823984
- EWSR1 (EWS RNA binding protein 1): part of a fusion gene, PMID:21113140
- FLI1 (Fli-1 proto-oncogene, ETS transcription factor): part of a fusion gene, PMID:9072004 PMID:18769338 PMID:16517542
- SMARCA5 (SNF2 related chromatin remodeling ATPase 5): part of a fusion gene, PMID:21113140

Disease: Extraskeletal Ewing sarcoma
Extraskeletal Ewing sarcoma is a rare, poorly differentiated, highly malignant, soft tissue tumor, derived from neuroectoderm, that is morphologically indistinguishable from skeletal Ewing sarcoma but is located in extraosseous locations, with the most common being: chest wall, paravertebral region, abdominopelvic area (with predilection for the retroperitoneal space), gluteal region and lower extremities. Clinical presentation is highly variable and depends on tumor localization. Local recurrence is common and metastatic disease most frequently involves the bones and lungs.
Identifier: ORPHA:370334
Parent terms: is a Soft tissue sarcoma; is a Rare disorder potentially indicated for hematopoietic stem cell transplant; is a Pediatric soft tissue sarcoma
